Organism: Homo sapiens
Source: Enrichr library Jensen COMPARTMENTS
Set type: proteins located in a subcellular compartment
Resource: http://compartments.jensenlab.org/

Genes (24):
- ACTG1 (actin gamma 1)
- CARMIL1 (capping protein regulator and myosin 1 linker 1)
- CD2AP (CD2 associated protein)
- DPYSL3 (dihydropyrimidinase like 3)
- ESPN (espin)
- FERMT1 (FERM domain containing kindlin 1)
- FERMT2 (FERM domain containing kindlin 2)
- FSCN1 (fascin actin-bundling protein 1)
- FSCN2 (fascin actin-bundling protein 2, retinal)
- FSCN3 (fascin actin-bundling protein 3)
- MYO1A (myosin IA)
- MYO1C (myosin IC)
- MYO3A (myosin IIIA)
- MYO6 (myosin VI)
- PRKCZ (protein kinase C zeta)
- RAC3 (Rac family small GTPase 3)
- SPECC1 (sperm antigen with calponin homology and coiled-coil domains 1)
- SPECC1L (sperm antigen with calponin homology and coiled-coil domains 1 like)
- TMSB10 (thymosin beta 10)
- TMSB15A (thymosin beta 15A)
- TMSB15B (thymosin beta 15B)
- TMSB4Y (thymosin beta 4 Y-linked)
- TPM1 (tropomyosin 1)
- TPM4 (tropomyosin 4)

Gene list: Filamentous actin
